# fundus dystrophy

Organism: Caenorhabditis elegans
Source: Alliance of Genome Resources disease annotations
Evidence codes: IEA electronic annotation

A group of disorders involving predominantly the posterior portion of the ocular fundus, due to degeneration in the sensory layer of the RETINA; RETINAL PIGMENT EPITHELIUM; BRUCH MEMBRANE; CHOROID; or a combination of these tissues.

Associated genes (19):
- abt-2 (ABC transporter domain-containing protein): implicated via orthology, IEA based on ABCA4 (Hsa)
- asns-1 (Asparagine synthetase): marker via orthology, IEA based on Asns (Rno)
- asns-2 (Asparagine synthetase): marker via orthology, IEA based on Asns (Rno)
- brd-1 (BRCA1-associated RING domain protein 1): marker via orthology, IEA based on Bard1 (Rno)
- clr-1 (Receptor-type tyrosine-protein phosphatase;protein-tyrosine-phosphatase): marker via orthology, IEA based on Ptprc (Rno)
- daf-1 (Cell surface receptor daf-1): marker via orthology, IEA based on Acvr1c (Rno)
- daf-12 (Nuclear hormone receptor HR3;Nuclear hormone receptor family member daf-12): marker via orthology, IEA based on Vdr (Rno)
- dhs-22 (DeHydrogenases, Short chain): implicated via orthology, IEA based on RDH11 (Hsa)
- F09G8.5 (leucine-rich repeat domain-containing protein): implicated via orthology, IEA based on CFAP410 (Hsa)
- itm-2 (Integral membrane protein 2): implicated via orthology, IEA based on ITM2B (Hsa)
- nhr-48 (Nuclear hormone receptor family member nhr-48;Nuclear receptor domain-containing protein): marker via orthology, IEA based on Vdr (Rno)
- nhr-8 (Nuclear hormone receptor family member nhr-8): marker via orthology, IEA based on Vdr (Rno)
- prps-1 (ribose-phosphate diphosphokinase): implicated via orthology, IEA based on PRS4 (Sce)
- rsa-1 (Serine/threonine-protein phosphatase 2A regulatory subunit rsa-1): implicated via orthology, IEA based on PPP2R3C (Hsa)
- sma-6 (Serine/threonine-protein kinase receptor sma-6): marker via orthology, IEA based on Acvr1c (Rno)
- src-2 (Tyrosine protein-kinase src-2): marker via orthology, IEA based on Lck (Rno)
- tbx-7 (Putative T-box protein 7): marker via orthology, IEA based on Tbx5 (Rno)
- tub-1 (Tubby protein homolog 1): implicated via orthology, IEA based on TUB (Hsa)
- unc-64 (Syntaxin-1A homolog): implicated via orthology, IEA based on STX3 (Hsa)

Further genes annotated to more specific terms (142):
unc-119, nmr-2, dhs-2, F56B3.6, klo-2, dhs-16, cyn-16, ceh-37, bbs-2, nte-1, famh-161, abts-1, F52F10.2, mfsd-8.3, yop-1, rpi-2, aipr-1, hmg-5, sod-1, cnnm-2, mks-2, rab-28, best-24, C25E10.5, arl-3,
che-11, hpo-31, abhd-12, ttx-1, ahr-1, tax-2, ttll-5, idhg-2, egl-15, egl-19, arr-1, mks-6, sro-1, cln-3.2, pigt-1, hmp-1, prp-3, adm-2, nhr-111, tax-4, glo-4, osm-1, calm-1, cri-2, cng-2,
klc-2, C09D4.1, gcy-27, che-10, bbs-8, odr-1, nphp-4, bcmo-1, cfap-20, W03C9.6, mfsd-8.5, fax-1, W01B6.3, gpa-16, sod-5, cng-3, F14D7.6, mfsd-8.4, gcy-22, ctl-2, gcy-2, cnnm-3, idha-1, pitp-1, maf-1,
hum-6, Y53F4B.12, gcy-20, F11E6.6, arl-6, snrp-200, Y62E10A.6, srsx-34, pcyt-1, vwa-8, ctl-3, ZK792.4, gcy-1, idhg-1, cng-1, mfsd-8.2, hxk-1, prp-6, C33A11.2, ctl-1, prp-31, dpy-22, cnnm-1, mak-2, cah-5,
crb-1, cln-3.3, che-6, daf-18, epg-5, F58G11.4, Y18H1A.11, cdh-5, T03F6.6, ccpp-1, hxk-3, gcy-3, klp-11, dyf-2, bcmo-2, ceh-8, Y67D8C.22, dyf-5, wah-1, T28C12.1, idhb-1, prmn-1, C25E10.4, klo-1, T01G1.4,
gcy-14, cln-3.1, mfsd-8.1, nte-2, prp-8, hars-1, mog-1, unc-10, mks-5, T22D1.3, mks-3, T28C12.2, cerk-1, exos-2, hxk-2, unc-36, prp-4

Identifier: DOID:8501
Synonyms: retinal dystrophies; Retinal Dystrophy
Parent terms: is a eye disease; is a retinal degeneration
Child terms with annotated genes: cone-rod dystrophy (29); Boucher-Neuhauser syndrome (2); retinitis pigmentosa (131); fundus albipunctatus (2); dystrophies primarily involving the retinal pigment epithelium (2); hereditary retinal dystrophy (2); Retinal Dystrophy, Early Onset Severe (1)
